GO0051894 positive regulation of focal adhesion assembly
Rattus norvegicus, miEAA, miRWalk GO mature

microRNAs (1):
rno-miR-23b-3p
